Organism: Xenopus tropicalis
Source: Gene Ontology annotations
Aspect: molecular function
Evidence codes: IBA biological aspect of ancestor

Genes annotated directly (1):
- lrrc52 (leucine rich repeat containing 52): enables, IBA

GO term: potassium channel activator activity
Binds to and increases the activity of a potassium channel, resulting in its opening.
Identifier: GO:0099104
Parent terms: is a potassium channel regulator activity; is a channel activator activity
